phosphotransferase activity, alcohol group as acceptor (GO:0016773)
Mus musculus, miEAA, GO Annotations indirect mature

microRNAs (14):
mmu-miR-322-5p, mmu-miR-15b-5p, mmu-miR-16-5p, mmu-miR-3087-3p, mmu-miR-497a-5p, mmu-miR-1907, mmu-miR-195a-5p, mmu-miR-677-5p, mmu-miR-5110, mmu-miR-15a-5p, mmu-miR-1906, mmu-miR-3106-5p, mmu-miR-24-3p, mmu-miR-19b-3p
